HCC70_BREAST
Homo sapiens, Harmonizome dataset CCLE Cell Line Proteomics

Breast Invasive Ductal Carcinoma cell line (Cancer Cell Line Encyclopedia)

Link: https://depmap.org/portal/cell_line/HCC70_BREAST
Set type: cell line
Association: gene-cell line associations by differential expression of genes across cell lines
Measurement: protein expression by mass spectrometry

Genes (303):
HACL2, SAMD9L, ZBTB11, RAB29, TCEANC2, ARSB, ULBP1, PKN1, PPFIA2, COL6A1, GNG5, ZFTRAF1, PRIM2, LSM4, AAK1, CALCOCO1, ROMO1, POLR3K, NUBP2, PBXIP1, BTBD2, ARV1, EXTL2, AGAP1, LSM7,
THOC6, CMTR2, EEIG2, GSTA5, JADE3, LRP5, CLCN2, IGBP1, CTIF, INTS9, ABCB4, RNF6, NSUN5, GPATCH11, ALDH18A1, ZNF580, HEXB, STK16, RRP8, CCNDBP1, GSTM4, KRT76, RPL10, EIF2AK4, RNF41,
ADSS1, HMGA2, OTX2, NDC80, U2AF1, SCEL, CCN2, KIFC3, ABHD17B, EIPR1, HECA, AKAP8L, LIN54, RHOA, PHF21A, TMEM184C, PPP2R5D, RAB20, AKAP1, TMEM267, NDUFS7, CENPV, ZFP64, UBE2L3, STX7,
ME2, KRT1, POFUT2, TSLIG1, TMCO6, SASH1, SSB, GFPT2, ZRSR2, CHD6, CYB561A3, SULT2B1, SENP8, NNT, STON1, MTMR14, MPHOSPH9, STX8, ATP13A1, UBL4A, CIAO2B, ATG13, CYFIP1, PKHD1L1, CADPS,
ASPH, FOLR1, PANK1, ITGBL1, SMARCAL1, RNF25, ENGASE, RBFA, KNTC1, F3, NPM3, MRPL20, COG4, NAA15, SERINC3, RNF34, ALB, PON3, EIF4A3, EVC2, VPS54, ZC3HAV1L, ZC3H13, FBXW7, CBX1,
PSMG1, SMG5, ITIH3, ELP6, DHRSX, MAGEA2, PREP, DNAL4, WDR12, GBP4, RFX2, PPP1R14B, PPP3CB, MAPK8, ARFIP2, MED17, ACAD11, EWSR1, NUDT16, ACTN4, PIGK, ANP32A, NEDD4, CDK3, PICK1,
AKAP17A, OVCA2, SMPD2, MCM5, P4HB, KRT84, SET, UQCRQ, SUCLA2, PLEKHG2, SCAMP2, RABAC1, CLEC11A, STK11IP, COPS7A, MAN1A1, RNF40, TOR2A, TMEM186, DUSP12, CADM1, PDIA4, ITPRIP, IFT57, PCNP,
MRPS17, TFDP2, SLC25A3, IFT52, DCAF8, DNAJA1, SMARCB1, MRPS7, CFL2, GTPBP6, DNAJC7, TSR2, GNAO1, BLMH, TMF1, SLC38A12, MRPL43, CHTF8, IFFO1, SLIT1, DEK, HMGB3, CCDC175, SLC5A3, UIMC1,
NUMA1, RPL9, COX11, COL6A2, PTPA, TFG, TIFA, GALNT5, BAD, ELMO2, DNAL1, TRIM2, EXT1, PSMA1, FKBP8, UBR1, GNB4, ITCH, NDUFAF4, CDC42EP3, DOCK10, DDHD2, ENTPD6, PPHLN1, CTSA,
ATG4C, SAMSN1, DYRK1A, SLC2A6, FGFBP1, OXCT1, OSBPL1A, CYBA, TRIM4, SMAD9, KIAA0513, MICALL1, ELF4, PELO, CMTM6, PYCR3, SURF1, OLA1, TADA2B, CEP68, PLXNA1, OSTC, PSMC5, ARFGEF2, NDUFC1,
TMPO, PLOD2, UBE3B, SLC6A6, KIAA0930, PPP1R10, DTWD1, MRPS28, MRTO4, WEE1, BAG3, YWHAB, PRDX1, CHCHD6, CSNK2B, C14orf93, SYT7, CBR1, FSD1, TBC1D7, TUT1, IL6ST, AGPAT4, EGFL7, GGH,
MCAT, TGFBR2, CSRP2, F2, GET1, LEPROT, PGK2, GPAT4, USP20, GFOD2, MDN1, PNMA1, XRCC1, ZC3H4, TMEM87A, USP22, ANXA2, DDX21, KIF1B, KRT82, INF2, ALKBH2, FRMD5, BBC3, PRPF19,
TEX15, ISCA2, LRIG3
